GO term: apelin receptor signaling pathway
Species: Rattus norvegicus
Database: Gene Ontology annotations
Description: A G protein-coupled receptor signaling pathway initiated by apelin binding to its receptor on the surface of a target cell, and ending with the regulation of a downstream cellular process.
Identifier: GO:0060183
Synonyms: apelin receptor signalling pathway
Parent terms: is a G protein-coupled receptor signaling pathway
Aspect: biological process
Evidence codes: IDA direct assay; IEA electronic annotation; IMP mutant phenotype; ISO sequence orthology; ISS sequence or structural similarity

Genes annotated directly (3):
- Apela (apelin receptor early endogenous ligand): involved in, IMP PMID:26611206; IEA
- Apln (apelin): involved in, IDA PMID:11359874; ISS; IEA
- Aplnr (apelin receptor): involved in, ISS; IEA; ISO
